extranodal lymphoma
Homo sapiens, Enrichr library DisGeNET

Set type: genes associated with a disease
Resource: https://www.disgenet.org

Genes (10):
BCL2, CCND1, MUC1, MYC, REL, RFC1, RTEL1, SLC19A1, TNFRSF8, UCP1
